NAA25 (Homo sapiens): relations recorded in MSigDB transcription factor motif sets

NAA25 has its expression controlled by ESRRA; MYC; NRF1; RORA; SF1.